microRNA set: TRIM63
Species: Homo sapiens
Database: miEAA, NPInter mature

microRNAs (34):
hsa-miR-125b-2-3p hsa-miR-126-3p hsa-miR-1271-5p hsa-miR-1283 hsa-miR-1284 hsa-miR-1297 hsa-miR-130b-3p hsa-miR-148a-3p hsa-miR-182-3p hsa-miR-1911-3p hsa-miR-26a-2-3p hsa-miR-26b-3p hsa-miR-29a-3p hsa-miR-29b-2-5p hsa-miR-29c-3p hsa-miR-300 hsa-miR-3065-3p hsa-miR-330-3p hsa-miR-381-3p hsa-miR-4326 hsa-miR-485-3p hsa-miR-501-3p hsa-miR-520d-3p hsa-miR-524-3p hsa-miR-548c-3p
hsa-miR-548d-3p hsa-miR-548l hsa-miR-548n hsa-miR-548t-5p hsa-miR-561-3p hsa-miR-593-3p hsa-miR-6835-3p hsa-miR-767-3p hsa-miR-96-3p
